# ZFP90

Organism: Homo sapiens
Source: miEAA, NPInter mature

microRNAs (19):
hsa-miR-296-3p hsa-miR-218-2-3p hsa-miR-576-3p hsa-miR-149-3p hsa-miR-3183 hsa-miR-526b-3p hsa-miR-218-1-3p hsa-miR-1182 hsa-miR-574-3p hsa-miR-1321 hsa-miR-222-3p hsa-miR-626 hsa-miR-9-3p hsa-miR-653-5p hsa-miR-3162-5p hsa-miR-378a-3p hsa-miR-186-3p hsa-miR-20b-3p hsa-miR-636
